Organism: Danio rerio
Source: Gene Ontology annotations
Aspect: biological process
Evidence codes: IBA biological aspect of ancestor; IEA electronic annotation; IMP mutant phenotype

Genes annotated directly (6):
- vps52 (VPS52 subunit of GARP complex): involved in, IBA
- vps53 (VPS53 subunit of GARP complex): involved in, IEA
- pikfyve (phosphoinositide kinase, FYVE finger containing): acts upstream of or within, IMP PMID:33909505
- fig4a (FIG4 phosphoinositide 5-phosphatase a): acts upstream of or within, IMP PMID:33909505
- stbd1 (starch binding domain 1): involved in, IBA; IEA
- ap3d1 (adaptor related protein complex 3 subunit delta 1): involved in, IEA

Further genes annotated to more specific terms (24):
- vps41 (VPS41 subunit of HOPS complex)
- arl8ba (ARF like GTPase 8Ba)
- hook1 (hook microtubule tethering protein 1)
- arl8bb (ARF like GTPase 8Bb)
- gnptab (N-acetylglucosamine-1-phosphate transferase subunits alpha and beta)
- hspa8 (heat shock protein 8)
- scarb2b (scavenger receptor class B, member 2b)
- vcp (valosin containing protein)
- vps18 (VPS18 core subunit of CORVET and HOPS complexes)
- mgrn1b (mahogunin, ring finger 1b)
- dennd3b (DENN domain containing 3b)
- mfsd1 (major facilitator superfamily domain containing 1)
- fhip1b (FHF complex subunit HOOK interacting protein 1B)
- mvb12a (multivesicular body subunit 12A)
- mgrn1a (mahogunin, ring finger 1a)
- snapin (SNAP associated protein)
- aktip (akt interacting protein)
- trak1a (trafficking protein, kinesin binding 1a)
- ankfy1 (ankyrin repeat and FYVE domain containing 1)
- plekhf2 (pleckstrin homology and FYVE domain containing 2)
- arl8a (ARF like GTPase 8A)
- sorl1 (sortilin-related receptor, L(DLR class) A repeats containing)
- dennd3a (DENN domain containing 3a)
- vamp7 (vesicle associated membrane protein 7)

GO term: lysosomal transport
The directed movement of substances into, out of or within a lysosome.
Identifier: GO:0007041
Parent terms: is a vacuolar transport
Child terms with annotated genes: protein targeting to lysosome (4); endosome to lysosome transport (14); Golgi to lysosome transport (1); transmembrane transport from lysosomal lumen to cytosol (1); late endosome to lysosome transport (4)
